Organism: Aspergillus nidulans FGSC A4
Source: Gene Ontology annotations
Aspect: molecular function
Evidence codes: IBA biological aspect of ancestor; IEA electronic annotation

Genes annotated directly (4):
- gprC (protein gprC): enables, IBA; IEA
- ANIA_08262 (protein gprH): enables, IBA
- gprD (protein gprD): enables, IBA
- ANIA_09199 (protein gprE): enables, IBA

Further genes annotated to more specific terms (2):
- preB
- preA (protein preA)

GO term: G protein-coupled receptor activity
Combining with an extracellular signal and transmitting the signal across the membrane by activating an associated G-protein; promotes the exchange of GDP for GTP on the alpha subunit of a heterotrimeric G-protein complex.
Identifier: GO:0004930
Synonyms: G protein coupled receptor activity; G protein linked receptor activity; G-protein coupled receptor activity; G-protein linked receptor activity; GPCR activity; ligand-dependent GPCR activity
Parent terms: is a transmembrane signaling receptor activity
Child terms with annotated genes: G protein-coupled peptide receptor activity (2); pheromone receptor activity (2)
